Organism: Arabidopsis thaliana
Source: Plant Cistrome DAP-seq (O'Malley et al. 2016) (part 1 of 2)
Assay: DAP-seq on native, methylated leaf genomic DNA
Peaks: 10616
Target rule: peak summit from 1,000 bp upstream to 200 bp downstream of the gene start

Genes with a peak near their start (3460):
2-Cys Prx B, 4CL2, A/N-InvF, AAE12, AAE17, AAO2, AAP7, AAP8, AATP1, ABA2, ABCB19, ABCC14, ABCC5, ABCC8, ABCG13, ABCG18, ABCG20, ABCG35, ABCI1, ABCI16, ABI1, ABIL3, ABIL4, ACA3, ACA9,
ACAT2, ACD5, ACHT2, ACHT3, ACHT4, ACO1, ACO3, ACR10, ACR9, ACS12, ACS5, ACT3, ACX4, ADA2B, ADC2, ADF2, ADK1, AFP1, AGK2, AGL12, AGL23, AGL26, AGL41, AGL49, AGL6,
AGL62, AGL64, AGL72, AGL78, AGL80, AGL81, AGL93, AGL99, AGP14, AGP16, AGP18, AGP24, AGP41, AGP7, AHP2, AHP3, AIR3, AIRP2, AK-HSDH II, AKR2B, AKRP, AL7, ALDH10A8, ALDH7B4, ALE2,
ALMT12, ALMT9, ALPHA DOX2, ALPHA-SNAP2, ALY1, AMT1;3, AMT1;4, ANAC087, ANK1, ANL2, ANN6, ANT, ANT1, AOC3, AOP1, AOR, AP19, APC7, APE2, APK, APL2, APO3, APRR6, APRR8, AQI,
ARA-2, ARABIDILLO-2, ARAC5, ARAD1, AREB3, ARF22, ARI14, ARI5, ARL, ARL1, ARL2, ARLA1C, ARLA1D, ARO2, ARP5, ARPC1A, arpc2b, ARV1, ASE1, ASN1, ASN2, ASN3, ASP4, ASP5, At17.1,
AT1G01170, AT1G01240, AT1G01260, AT1G01490, AT1G01540, AT1G01630, AT1G01670, AT1G02060, AT1G02080, AT1G02210, AT1G02270, AT1G02305, AT1G02320, AT1G02350, AT1G02540, AT1G02550, AT1G02770, AT1G02810, AT1G02952, AT1G02990, AT1G03010, AT1G03030, AT1G03250, AT1G03350, AT1G03545,
AT1G03560, AT1G03710, AT1G03890, AT1G03982, AT1G03990, AT1G04040, AT1G04171, AT1G04445, AT1G04490, AT1G04720, AT1G04800, AT1G04810, AT1G04985, AT1G05060, AT1G05150, AT1G05205, AT1G05210, AT1G05240, AT1G05290, AT1G05310, AT1G05650, AT1G05670, AT1G05675, AT1G05700, AT1G05925,
AT1G05930, AT1G06000, AT1G06010, AT1G06135, AT1G06137, AT1G06210, AT1G06420, AT1G06470, AT1G06540, AT1G06580, AT1G06840, AT1G06990, AT1G07440, AT1G07470, AT1G07650, AT1G07795, AT1G08120, AT1G08590, AT1G08592, AT1G08910, AT1G09010, AT1G09245, AT1G09310, AT1G09520, AT1G09645,
AT1G09690, AT1G10000, AT1G10090, AT1G10140, AT1G10350, AT1G10490, AT1G10990, AT1G11160, AT1G11185, AT1G11330, AT1G11340, AT1G11360, AT1G11380, AT1G11410, AT1G12010, AT1G12015, AT1G12070, AT1G12170, AT1G12180, AT1G12190, AT1G12390, AT1G12530, AT1G12540, AT1G12570, AT1G12870,
AT1G12990, AT1G13448, AT1G13490, AT1G13610, AT1G13630, AT1G13635, AT1G13680, AT1G14040, AT1G14170, AT1G14180, AT1G14190, AT1G14220, AT1G14225, AT1G14230, AT1G14240, AT1G14315, AT1G14430, AT1G14460, AT1G14470, AT1G14480, AT1G14630, AT1G14686, AT1G14688, AT1G14770, AT1G14960,
AT1G14990, AT1G15002, AT1G15010, AT1G15090, AT1G15120, AT1G15400, AT1G15620, AT1G15640, AT1G15860, AT1G15885, AT1G16020, AT1G16180, AT1G16360, AT1G16570, AT1G16670, AT1G16760, AT1G16840, AT1G16850, AT1G16858, AT1G16860, AT1G16905, AT1G16950, AT1G17147, AT1G17345, AT1G17744,
AT1G17780, AT1G18340, AT1G18760, AT1G18770, AT1G18773, AT1G19000, AT1G19110, AT1G19190, AT1G19230, AT1G19373, AT1G19376, AT1G19490, AT1G19900, AT1G20135, AT1G20240, AT1G20250, AT1G20410, AT1G20500, AT1G20520, AT1G20691, AT1G20800, AT1G20810, AT1G20823, AT1G20950, AT1G21000,
AT1G21150, AT1G21395, AT1G21630, AT1G21660, AT1G21770, AT1G21960, AT1G22065, AT1G22080, AT1G22100, AT1G22160, AT1G22190, AT1G22230, AT1G22460, AT1G22480, AT1G22510, AT1G22610, AT1G22670, AT1G22885, AT1G23030, AT1G23050, AT1G23205, AT1G23220, AT1G23330, AT1G23390, AT1G23520,
AT1G23530, AT1G23720, AT1G23910, AT1G23970, AT1G24030, AT1G24060, AT1G24062, AT1G24110, AT1G24270, AT1G24405, AT1G24480, AT1G24485, AT1G24600, AT1G25230, AT1G25500, AT1G25988, AT1G26218, AT1G26270, AT1G26370, AT1G26620, AT1G26665, AT1G26680, AT1G26790, AT1G26795, AT1G26800,
AT1G27050, AT1G27200, AT1G27280, AT1G27330, AT1G27435, AT1G27540, AT1G27670, AT1G28007, AT1G28120, AT1G28180, AT1G28190, AT1G28375, AT1G28390, AT1G28570, AT1G28580, AT1G28710, AT1G28730, AT1G28740, AT1G29025, AT1G29090, AT1G29500, AT1G29550, AT1G29620, AT1G29840, AT1G30070,
AT1G30090, AT1G30190, AT1G30280, AT1G30350, AT1G30580, AT1G30660, AT1G30690, AT1G30760, AT1G31163, AT1G31410, AT1G31430, AT1G31710, AT1G31760, AT1G32190, AT1G32580, AT1G32583, AT1G32585, AT1G32610, AT1G32620, AT1G32700, AT1G32780, AT1G32910, AT1G32928, AT1G32930, AT1G32970,
AT1G32975, AT1G33700, AT1G33770, AT1G33900, AT1G33910, AT1G34030, AT1G34110, AT1G34220, AT1G34360, AT1G34380, AT1G35330, AT1G35461, AT1G35780, AT1G36095, AT1G36950, AT1G36980, AT1G41875, AT1G41920, AT1G42710, AT1G42980, AT1G43020, AT1G43320, AT1G43330, AT1G43667, AT1G43765,
AT1G44010, AT1G44020, AT1G44125, AT1G44674, AT1G44941, AT1G45545, AT1G47317, AT1G47410, AT1G47946, AT1G48040, AT1G48190, AT1G48195, AT1G48490, AT1G48530, AT1G48540, AT1G48570, AT1G48660, AT1G48840, AT1G49150, AT1G49210, AT1G49680, AT1G49730, AT1G49840, AT1G49870, AT1G49900,
AT1G49952, AT1G50100, AT1G50590, AT1G50603, AT1G50650, AT1G50740, AT1G50750, AT1G50830, AT1G50910, AT1G50930, AT1G51030, AT1G51320, AT1G51400, AT1G51402, AT1G51540, AT1G51730, AT1G51805, AT1G51850, AT1G52000, AT1G52191, AT1G52200, AT1G52420, AT1G52630, AT1G52670, AT1G52700,
AT1G52750, AT1G52780, AT1G52810, AT1G52820, AT1G52905, AT1G53040, AT1G53100, AT1G53110, AT1G53210, AT1G53400, AT1G53541, AT1G53543, AT1G53600, AT1G53640, AT1G53710, AT1G53935, AT1G53950, AT1G54010, AT1G54070, AT1G54110, AT1G54120, AT1G54500, AT1G54680, AT1G54775, AT1G54850,
AT1G54920, AT1G54950, AT1G55205, AT1G55240, AT1G55260, AT1G55450, AT1G55460, AT1G55590, AT1G55615, AT1G55890, AT1G56020, AT1G56050, AT1G56060, AT1G56230, AT1G56700, AT1G57580, AT1G57770, AT1G57830, AT1G57980, AT1G58060, AT1G58070, AT1G58120, AT1G58122, AT1G58265, AT1G59550,
AT1G59880, AT1G59885, AT1G59950, AT1G60410, AT1G60630, AT1G60680, AT1G60760, AT1G60900, AT1G60913, AT1G61050, AT1G61105, AT1G61170, AT1G61260, AT1G61420, AT1G61480, AT1G61490, AT1G61710, AT1G61730, AT1G61900, AT1G61920, AT1G62050, AT1G62290, AT1G62370, AT1G62421, AT1G62760,
AT1G62820, AT1G62840, AT1G62870, AT1G62981, AT1G63010, AT1G63140, AT1G63510, AT1G63520, AT1G63580, AT1G63740, AT1G63850, AT1G63960, AT1G64107, AT1G64235, AT1G64340, AT1G64370, AT1G64380, AT1G64405, AT1G64470, AT1G64530, AT1G64850, AT1G65000, AT1G65070, AT1G65180, AT1G65560,
AT1G66100, AT1G66110, AT1G66440, AT1G66480, AT1G66540, AT1G66852, AT1G67035, AT1G67170, AT1G67210, AT1G67270, AT1G67450, AT1G67780, AT1G67900, AT1G67910, AT1G68040, AT1G68160, AT1G68230, AT1G68500, AT1G68620, AT1G68710, AT1G68770, AT1G68820, AT1G68862, AT1G68935, AT1G69090,
AT1G69100, AT1G69150, AT1G69450, AT1G69520, AT1G69660, AT1G69680, AT1G69710, AT1G69900, AT1G70000, AT1G70160, AT1G70190, AT1G70200, AT1G70250, AT1G70470, AT1G70581, AT1G70880, AT1G70990, AT1G71080, AT1G71090, AT1G71110, AT1G71180, AT1G71320, AT1G71450, AT1G71691, AT1G71700,
AT1G71710, AT1G71865, AT1G71910, AT1G72080, AT1G72090, AT1G72130, AT1G72140, AT1G72200, AT1G72240, AT1G72250, AT1G72420, AT1G72480, AT1G72510, AT1G73066, AT1G73400, AT1G73470, AT1G73510, AT1G73530, AT1G73560, AT1G73570, AT1G73580, AT1G73660, AT1G73740, AT1G73750, AT1G73920,
AT1G74450, AT1G74640, AT1G74830, AT1G74940, AT1G75090, AT1G75300, AT1G75760, AT1G75870, AT1G75880, AT1G75960, AT1G76020, AT1G76050, AT1G76065, AT1G76070, AT1G76210, AT1G76240, AT1G76280, AT1G76480, AT1G76510, AT1G76590, AT1G76640, AT1G76670, AT1G76810, AT1G76820, AT1G77010,
AT1G77100, AT1G77500, AT1G77520, AT1G77580, AT1G77600, AT1G77700, AT1G77932, AT1G77992, AT1G78070, AT1G78140, AT1G78150, AT1G78230, AT1G78400, AT1G78480, AT1G78560, AT1G79010, AT1G79570, AT1G79600, AT1G79870, AT1G79910, AT1G79970, AT1G80170, AT1G80180, AT1G80200, AT1G80520,
AT1G80810, AT1G80910, AT1G80970, AT2G01023, AT2G01250, AT2G01275, AT2G01330, AT2G01480, AT2G01820, AT2G02148, AT2G02590, AT2G02720, AT2G02960, AT2G03110, AT2G03180, AT2G03260, AT2G03320, AT2G03350, AT2G03550, AT2G03780, AT2G04045, AT2G04080, AT2G04090, AT2G04115, AT2G04280,
AT2G04680, AT2G05320, AT2G05642, AT2G05786, AT2G05790, AT2G05812, AT2G05970, AT2G07215, AT2G07240, AT2G08986, AT2G10440, AT2G10450, AT2G10921, AT2G10930, AT2G11778, AT2G11851, AT2G11891, AT2G13630, AT2G14000, AT2G14060, AT2G14846, AT2G14880, AT2G15020, AT2G15318, AT2G16250,
AT2G16340, AT2G16405, AT2G16620, AT2G16676, AT2G16730, AT2G17033, AT2G17150, AT2G17160, AT2G17295, AT2G17300, AT2G17340, AT2G17630, AT2G17680, AT2G17710, AT2G17787, AT2G18140, AT2G18200, AT2G18370, AT2G18400, AT2G18540, AT2G18590, AT2G18630, AT2G18680, AT2G18721, AT2G18735,
AT2G18810, AT2G18900, AT2G18980, AT2G19390, AT2G19410, AT2G19582, AT2G20010, AT2G20080, AT2G20280, AT2G20380, AT2G20463, AT2G20470, AT2G20613, AT2G20690, AT2G21010, AT2G21210, AT2G21340, AT2G21630, AT2G21760, AT2G21820, AT2G21830, AT2G21860, AT2G22060, AT2G22080, AT2G22220,
AT2G22890, AT2G22940, AT2G23300, AT2G23650, AT2G23755, AT2G24040, AT2G24240, AT2G24285, AT2G24290, AT2G24340, AT2G24600, AT2G24860, AT2G25150, AT2G25185, AT2G25210, AT2G25270, AT2G25310, AT2G25312, AT2G25482, AT2G25605, AT2G25640, AT2G25697, AT2G25890, AT2G26160, AT2G26200,
AT2G26440, AT2G26490, AT2G26780, AT2G27460, AT2G27505, AT2G27630, AT2G27800, AT2G27830, AT2G27900, AT2G28060, AT2G28200, AT2G28310, AT2G28360, AT2G28370, AT2G28410, AT2G28671, AT2G28710, AT2G28960, AT2G28970, AT2G29340, AT2G29605, AT2G29654, AT2G29660, AT2G29995, AT2G30105,
AT2G30150, AT2G30350, AT2G30362, AT2G30460, AT2G30700, AT2G30940, AT2G31218, AT2G31220, AT2G31370, AT2G31560, AT2G31610, AT2G31740, AT2G31800, AT2G31810, AT2G31862, AT2G31902, AT2G31920, AT2G31930, AT2G32280, AT2G32315, AT2G32487, AT2G32795, AT2G32970, AT2G33200, AT2G33205,
AT2G33255, AT2G33260, AT2G33360, AT2G33370, AT2G33390, AT2G33430, AT2G33847, AT2G33970, AT2G34080, AT2G34110, AT2G34170, AT2G34185, AT2G34315, AT2G34610, AT2G34620, AT2G34730, AT2G35615, AT2G35765, AT2G35820, AT2G35859, AT2G35880, AT2G35910, AT2G36053, AT2G36090, AT2G36170,
AT2G36210, AT2G36330, AT2G36340, AT2G36440, AT2G36550, AT2G36570, AT2G36571, AT2G36580, AT2G36792, AT2G36860, AT2G36885, AT2G36916, AT2G36980, AT2G37190, AT2G37195, AT2G37200, AT2G37400, AT2G37435, AT2G37440, AT2G37500, AT2G37600, AT2G37910, AT2G38180, AT2G38510, AT2G38570,
AT2G38840, AT2G38890, AT2G39040, AT2G39130, AT2G39520, AT2G39530, AT2G39540, AT2G39560, AT2G39630, AT2G39650, AT2G39710, AT2G39920, AT2G39975, AT2G40050, AT2G40081, AT2G40250, AT2G40270, AT2G40280, AT2G40430, AT2G40480, AT2G40530, AT2G40560, AT2G40570, AT2G40620, AT2G40630,
AT2G40640, AT2G40720, AT2G40815, AT2G40820, AT2G41120, AT2G41130, AT2G41178, AT2G41190, AT2G41250, AT2G41475, AT2G41480, AT2G41600, AT2G41610, AT2G41670, AT2G41840, AT2G41890, AT2G41970, AT2G41980, AT2G41990, AT2G42060, AT2G42100, AT2G42310, AT2G42330, AT2G42425, AT2G42690,
AT2G42700, AT2G42770, AT2G42950, AT2G42970, AT2G42975, AT2G43420, AT2G43445, AT2G43590, AT2G43660, AT2G43670, AT2G43690, AT2G43740, AT2G43800, AT2G43860, AT2G43890, AT2G44090, AT2G44198, AT2G44300, AT2G44304, AT2G44310, AT2G44340, AT2G44380, AT2G44600, AT2G44920, AT2G45040,
AT2G45700, AT2G45810, AT2G46040, AT2G46050, AT2G46420, AT2G46640, AT2G46890, AT2G46915, AT2G47360, AT2G47440, AT2G47540, AT2G47550, AT2G47560, AT2G47670, AT2G48000, AT2G48030, AT2G48060, AT3G01190, AT3G01202, AT3G01660, AT3G01890, AT3G02490, AT3G03080, AT3G03180, AT3G03550,
AT3G04140, AT3G04490, AT3G04545, AT3G04760, AT3G05000, AT3G05060, AT3G05220, AT3G05685, AT3G05727, AT3G05770, AT3G05810, AT3G05905, AT3G05910, AT3G05950, AT3G05980, AT3G06090, AT3G06130, AT3G06142, AT3G06210, AT3G06410, AT3G06480, AT3G06670, AT3G06760, AT3G07110, AT3G07310,
AT3G07400, AT3G07500, AT3G07565, AT3G07660, AT3G07670, AT3G07730, AT3G07870, AT3G07950, AT3G08490, AT3G08840, AT3G08910, AT3G08930, AT3G08960, AT3G09000, AT3G09020, AT3G09250, AT3G09470, AT3G09480, AT3G09490, AT3G09950, AT3G09960, AT3G10040, AT3G10470, AT3G10930, AT3G10970,
AT3G10974, AT3G10980, AT3G11100, AT3G11310, AT3G11370, AT3G11460, AT3G11490, AT3G11530, AT3G11580, AT3G11690, AT3G11773, AT3G11780, AT3G11800, AT3G12150, AT3G12650, AT3G12710, AT3G12835, AT3G13040, AT3G13061, AT3G13062, AT3G13120, AT3G13130, AT3G13175, AT3G13225, AT3G13227,
AT3G13240, AT3G13432, AT3G13580, AT3G13650, AT3G13670, AT3G13672, AT3G13990, AT3G14067, AT3G14280, AT3G14395, AT3G14490, AT3G14520, AT3G14540, AT3G14840, AT3G14855, AT3G14880, AT3G14910, AT3G14920, AT3G15395, AT3G15470, AT3G15650, AT3G15690, AT3G15700, AT3G15710, AT3G15780,
AT3G15960, AT3G15970, AT3G15980, AT3G16070, AT3G16117, AT3G16120, AT3G16210, AT3G16840, AT3G17060, AT3G17225, AT3G17270, AT3G17920, AT3G18330, AT3G18340, AT3G18360, AT3G18420, AT3G18430, AT3G18500, AT3G18900, AT3G18930, AT3G19070, AT3G19360, AT3G19400, AT3G19690, AT3G19740,
AT3G19790, AT3G19810, AT3G19895, AT3G19940, AT3G20030, AT3G20690, AT3G20790, AT3G20920, AT3G20930, AT3G21351, AT3G21540, AT3G21670, AT3G21910, AT3G21950, AT3G21960, AT3G22220, AT3G22421, AT3G22430, AT3G22436, AT3G22660, AT3G22800, AT3G22845, AT3G22920, AT3G23090, AT3G23200,
AT3G23270, AT3G23310, AT3G23480, AT3G23550, AT3G23600, AT3G23605, AT3G23633, AT3G23690, AT3G23750, AT3G23910, AT3G24060, AT3G24216, AT3G24600, AT3G24830, AT3G25210, AT3G25590, AT3G25600, AT3G25930, AT3G25940, AT3G26460, AT3G26480, AT3G26561, AT3G26590, AT3G26860, AT3G26880,
AT3G26920, AT3G27210, AT3G27325, AT3G27360, AT3G27390, AT3G27910, AT3G28270, AT3G28321, AT3G28330, AT3G28440, AT3G28690, AT3G28710, AT3G28770, AT3G28830, AT3G28900, AT3G29036, AT3G29070, AT3G29260, AT3G29270, AT3G29375, AT3G29630, AT3G29680, AT3G29720, AT3G29800, AT3G30380,
AT3G30391, AT3G30460, AT3G30580, AT3G32040, AT3G33528, AT3G33530, AT3G42140, AT3G42860, AT3G42870, AT3G43180, AT3G43520, AT3G43850, AT3G43890, AT3G43940, AT3G43950, AT3G44020, AT3G44091, AT3G44140, AT3G44170, AT3G44171, AT3G44326, AT3G44590, AT3G44850, AT3G45070, AT3G45110,
AT3G45220, AT3G45630, AT3G45660, AT3G45700, AT3G45840, AT3G45851, AT3G45940, AT3G45950, AT3G45955, AT3G46270, AT3G46360, AT3G46490, AT3G46770, AT3G46904, AT3G46990, AT3G47160, AT3G47341, AT3G47342, AT3G47347, AT3G47348, AT3G47910, AT3G47920, AT3G48275, AT3G48380, AT3G48400,
AT3G48460, AT3G48540, AT3G48660, AT3G48760, AT3G48940, AT3G48980, AT3G49000, AT3G49040, AT3G49305, AT3G49320, AT3G49330, AT3G49450, AT3G49460, AT3G49520, AT3G49630, AT3G49710, AT3G49790, AT3G49830, AT3G49930, AT3G50140, AT3G50230, AT3G50280, AT3G50290, AT3G50300, AT3G50337,
AT3G50400, AT3G50610, AT3G50640, AT3G50665, AT3G50810, AT3G50840, AT3G51057, AT3G51070, AT3G51150, AT3G51290, AT3G51330, AT3G51400, AT3G51720, AT3G52050, AT3G52120, AT3G52320, AT3G52460, AT3G52565, AT3G52570, AT3G52730, AT3G52740, AT3G52760, AT3G52790, AT3G53010, AT3G53100,
AT3G53190, AT3G53235, AT3G53400, AT3G53402, AT3G53600, AT3G53611, AT3G53830, AT3G53930, AT3G53960, AT3G54070, AT3G54440, AT3G54460, AT3G54530, AT3G54790, AT3G54800, AT3G55252, AT3G55290, AT3G55420, AT3G55550, AT3G55566, AT3G55573, AT3G55580, AT3G55720, AT3G55760, AT3G55890,
AT3G56050, AT3G56200, AT3G56340, AT3G56408, AT3G56480, AT3G56810, AT3G56891, AT3G56900, AT3G57062, AT3G57072, AT3G57420, AT3G57540, AT3G57680, AT3G57780, AT3G57790, AT3G57890, AT3G58000, AT3G58030, AT3G58090, AT3G58340, AT3G58720, AT3G59020, AT3G59190, AT3G59210, AT3G59320,
AT3G59330, AT3G59590, AT3G59640, AT3G59765, AT3G59780, AT3G60200, AT3G60540, AT3G60560, AT3G60680, AT3G61160, AT3G61290, AT3G61400, AT3G61520, AT3G61610, AT3G61750, AT3G61755, AT3G61790, AT3G61800, AT3G61898, AT3G61962, AT3G61980, AT3G62040, AT3G62110, AT3G62200, AT3G62360,
AT3G62499, AT3G62570, AT3G63090, AT3G63210, AT3G63233, AT3G63450, AT4G00305, AT4G00390, AT4G00780, AT4G00955, AT4G01140, AT4G01170, AT4G01335, AT4G01400, AT4G01410, AT4G01650, AT4G01703, AT4G01860, AT4G01865, AT4G02030, AT4G02110, AT4G02120, AT4G02310, AT4G02325, AT4G02370,
AT4G02660, AT4G02690, AT4G02715, AT4G02820, AT4G02860, AT4G02900, AT4G03038, AT4G03040, AT4G03200, AT4G03285, AT4G03290, AT4G03635, AT4G04090, AT4G04601, AT4G04745, AT4G04790, AT4G04925, AT4G04953, AT4G05160, AT4G05497, AT4G05553, AT4G05620, AT4G05632, AT4G06676, AT4G08151,
AT4G08250, AT4G08267, AT4G08345, AT4G08670, AT4G08867, AT4G09110, AT4G09120, AT4G09170, AT4G09630, AT4G09690, AT4G09760, AT4G09880, AT4G10070, AT4G10210, AT4G10260, AT4G10320, AT4G10520, AT4G10720, AT4G10810, AT4G10895, AT4G11030, AT4G11213, AT4G11216, AT4G11393, AT4G11745,
AT4G11910, AT4G12540, AT4G12670, AT4G12740, AT4G12830, AT4G12950, AT4G13780, AT4G13840, AT4G13860, AT4G14020, AT4G14230, AT4G14280, AT4G14380, AT4G14490, AT4G14500, AT4G14615, AT4G14819, AT4G15030, AT4G15150, AT4G15520, AT4G15545, AT4G15980, AT4G15990, AT4G16045, AT4G16070,
AT4G16180, AT4G16190, AT4G16195, AT4G16220, AT4G16270, AT4G16400, AT4G16430, AT4G16450, AT4G16451, AT4G16563, AT4G16670, AT4G16835, AT4G16915, AT4G16930, AT4G17260, AT4G17453, AT4G17660, AT4G17690, AT4G17700, AT4G17765, AT4G17790, AT4G17840, AT4G17850, AT4G17900, AT4G17940

Regulon: HB-7 binding targets
Family: Homeobox
GEO sample: GSM1925366
